Organism: Homo sapiens
Source: miEAA, HMDD precursor

microRNAs (5):
hsa-mir-372, hsa-mir-202, hsa-mir-302c, hsa-mir-214, hsa-mir-373

microRNA set: Ovarian Germ Cell Cancer
